microRNA set: GO0001540 beta amyloid binding
Species: Homo sapiens
Database: miEAA, miRWalk GO mature

microRNAs (31):
- hsa-miR-103a-3p
- hsa-miR-148b-3p
- hsa-miR-320b
- hsa-miR-93-5p
- hsa-miR-100-5p
- hsa-let-7a-5p
- hsa-miR-99a-5p
- hsa-miR-196b-5p
- hsa-miR-9-5p
- hsa-miR-331-3p
- hsa-miR-18a-3p
- hsa-miR-335-5p
- hsa-miR-92a-3p
- hsa-miR-1260b
- hsa-miR-424-5p
- hsa-miR-25-3p
- hsa-miR-26b-5p
- hsa-miR-21-5p
- hsa-miR-34a-5p
- hsa-miR-324-5p
- hsa-miR-877-3p
- hsa-miR-375-3p
- hsa-miR-141-3p
- hsa-miR-124-3p
- hsa-miR-32-5p
- hsa-miR-186-5p
- hsa-miR-320a-3p
- hsa-miR-744-5p
- hsa-miR-296-3p
- hsa-miR-27a-3p
- hsa-miR-615-3p
